# Dichloroisoproterenol

Organism: Homo sapiens
Source: DSigDB
Evidence: ChEMBL activity

Targets (2):
- ADRB2 (adrenoceptor beta 2)
- ADRB1 (adrenoceptor beta 1)
